Organism: Homo sapiens
Source: DGIdb

Targets (4):
- CXCL8 (C-X-C motif chemokine ligand 8): DTC
- GLP1R (glucagon like peptide 1 receptor): DTC
- GMNN (geminin DNA replication inhibitor): DTC
- PAX8 (paired box 8): DTC

Compound: CORONOPILIN
